# ZNF880 (zinc finger protein 880)

Organism: Homo sapiens
Source: ChEA3 tissue library, breast
Content: genes co-expressed with the factor in samples of this tissue

Co-expressed genes (300):
ARHGAP23P1, TRIM51EP, RP11-347C12.3, RP11-989E6.13, FAM74A4, SLC9B1P4, KIN, RP11-386I23.1, ADH5P2, RP11-510P12.1, NBPF7P, PNLIPP1, CNDP1, CICP27, RP5-859I17.3, CDH15, MAP2K6, TSGA13, CR769776.3, RP11-566K19.12, AMD1P4, PRSS27, DCDC2B, FER1L6, OR4D10,
HNRNPA1P65, OR10Q1, PDE6A, ANKK1, RP11-402L1.12, PRDM14, PAPLN, AC006499.1, BMP10, SSX8P, B3GALNT1P1, KRT19P2, OR4R1P, RP11-480I12.9, NOL4, PRAMEF35P, FAM3B, BTF3P15, RP11-583F24.7, ZNF320, PHB1P7, RPSAP67, GTF2IP11, MTND3P2, IGLVIV-66-1,
PRAMEF30P, RPL7P49, ZNF157, SEPTIN14P19, SF3A3P2, GMCL2, EEF1GP3, INSL3, AC062022.1, HSH2D, CTSLP8, AC018442.1, PHB1P20, CDC50CP, CTB-23I7.3, RP1-263J7.2, NTAN1P3, AMHR2, ODF4, ADAD1P2, CYCSP23, OR4R2P, CHST13, ZNF844, OR6K5P,
RP11-185H22.1, TLK1P1, RP11-505K1.1, EXD3, CSDC2, RP11-155N3.4, CUX2P1, OR2J1, ZNF402P, IGLV3-2, SLC5A10, FXYD6P3, IGLVV-66, CICP20, AC011998.2, RP1-249C1.1, FAM166AP6, UBTFL7, CTAGE16P, IGKV1OR2-11, IGKV1OR2-9, SIGLEC31P, RP11-307N16.7, AC073135.8, CICP6,
RP11-70K10.2, AC096582.8, OR1E2, RP11-790J24.2, RP11-513D4.1, EXTL3, CTD-2342I9.1, RP1-172N19.1, UGT1A11P, TIMM9P3, FAM90A16, GS1-541M1.2, RP13-77O11.11, RP11-156F23.2, RP11-704M14.2, AC114755.3, SLC20A1P2, NDUFB4P9, RPL35AP32, AC009238.6, SLC17A6, AC004129.7, CLBA1, IMP3P2, TRPC6P1,
RP11-231E6.3, CICP1, SPIB, SRGNP1, RP5-1046G13.2, FABP5P6, OR2L9P, RP11-81M19.3, RP5-905H7.10, RP11-325K19.3, RP11-399F4.1, RP11-222O23.1, RP11-592H6.3, WBP2P1, RP11-758M4.3, RP4-555N2.4, RP11-529A4.7, RP6-166C19.22, IGHVII-43-1D, MTHFD2P5, RP6-149D17.1, CTBP2P7, RP11-265D19.8, RP3-344J20.3, RP11-794C22.2,
IL25, RP1-321E8.4, MRPS16P1, KCNH3, AC005178.1, ABCD1P3, MYCBPAP, SCG5, RPL12P14, CTD-2108O9.4, SLC20A1P3, SLC9B1P3, CTD-2022H16.1, OR4T1P, RP11-19J5.1, AC005730.2, RP11-114H24.2, RP11-766F14.2, TPTE2P6, AC006390.4, HES5, AC005741.2, GOLGA2P6, FRG2KP, LYPD6B,
RP11-313C15.2, DTNBP1, RP4-614C10.4, RP11-403I13.10, SRPK2P1, AC092718.1, OR5K4, AP000867.14, RP11-776A13.2, RP11-466J24.1, CLDN34, TLCD2, ST13P16, RP11-23J9.3, KCNB2, CDRT15P2, ZNF765, RP11-674E16.1, CTD-2060F24.1, TMCC1P1, RP3-382I10.3, CICP24, RPL23AP52, PDE1B, KIFAP3,
HMGN1P15, LYPLA2P3, PSMC1P12, AC103563.2, HSPA8P13, HOMER2P2, CDRT15L2, SGK2, OR7E29P, PRPH2, KIRREL2, RP11-723O4.6, CH17-13I23.1, RP13-228J13.9, RP11-709A23.2, LRRC27, ANKS4B, RPL12P31, RP4-799G3.2, HCG9P5, ABI3, AKAP17BP, OR7E99P, RP1-161N10.1, CTB-159G17.3,
RP11-528A4.3, MROH2A, ZNF846, ATXN3L, PDCL2, OPRD1, KPNA7, NEPNP, TMEM132E, VDAC1P4, FABP5P1, ZNF470, CTD-2290C23.2, RPL21P135, IGBP1P4, RPL9P5, AC079395.1, DNAI4, IGHV3OR15-7, RPS2P24, KRT90P, RPS27P20, CICP9, AC073065.3, DNLZ,
CSF2RA, RPP14, RP11-56P9.10, GKN2, RP1-57E3.1, RP5-1063M23.3, ANKUB1, RP11-152C15.1, BCL2L15, CTD-2651C21.3, NKAP, ZNF365, RP11-401G5.1, RP11-83M16.4, RP11-632K21.6, WNT9B, BCL2L12P1, ZNF461, LGALS9B, RP11-640N20.6, RP11-548K12.8, FOXO1B, GEMIN6, DIAPH1, LRRTM1,
OOEP, OR13Z2P, PNMA6B, CROCCP3, CYP20A1, RAB28P1, GPR173, ZIK1P1, ZNF774, MAGIX, SLC68A1, CYP4F12, TMEM82, HOGA1, CHRNB4, SLC22A14, OR2W2P, ELOCP33, ZKSCAN7, TEKT5, RP11-92C4.4, KLHL17, TMEM132C, CD163L1, AXDND1
